# Bowen's Disease

Organism: Rattus norvegicus
Source: Rat Genome Database disease ontology annotations
Evidence codes: ISO sequence orthology

A persistent progressive non-elevated red scaly or crusted plaque which is due to an intradermal carcinoma and is potentially malignant. Atypical squamous cells proliferate through the whole thickness of the epidermis. The lesions may occur anywhere on the skin surface or on mucosal surfaces. The cause most frequently found is trivalent arsenic compounds. Freezing, cauterization or diathermy coagulation is often effective. (From Rook et al., Textbook of Dermatology, 4th ed, pp2428-9)

Genes annotated directly (6):
- Tfam (transcription factor A, mitochondrial): ISO from CTD PMID:21514422
- Cdkn1a (cyclin-dependent kinase inhibitor 1A): ISO PMID:10583111
- Ccne1 (cyclin E1): ISO PMID:17471573
- Ccnd1 (cyclin D1): ISO from CTD PMID:29103775
- Nrf1 (nuclear respiratory factor 1): ISO from CTD PMID:21514422
- Ppargc1a (PPARG coactivator 1 alpha): ISO from CTD PMID:21514422

Identifier: DOID:9007170
Synonyms: Bowen Disease; Bowens Disease
Parent terms: is a squamous cell carcinoma
